Organism: Mus musculus
Source: Mouse Genome Informatics, Mammalian Phenotype annotations of single-gene genotypes

Genes whose perturbation gives this phenotype (5):
- Hck (Hck proto-oncogene, Src family tyrosine kinase): Hck<tm1Ern>/Hck<tm1Ern> PMID:12208875
- Igf2r (insulin-like growth factor 2 receptor): Igf2r<tm2Arge>/Igf2r<+> PMID:8806828; Igf2r<tm1Arge>/Igf2r<+> PMID:8806828; Igf2r<tm2Arge>/Igf2r<tm2Arge> PMID:8806828; 1 more
- Nr3c1 (nuclear receptor subfamily 3, group C, member 1): Nr3c1<tm1Gsc>/Nr3c1<tm1Gsc> PMID:14578211
- Pdgfra (platelet derived growth factor receptor, alpha polypeptide): Pdgfra<tm12.1Sor>/Pdgfra<+> PMID:19217431
- Fstl1 (follistatin-like 1): Fstl1<tm1.1Ning>/Fstl1<tm1.1Ning> PMID:21482757

Phenotype: pulmonary hyperplasia
increase in the number of normal cells in normal arrangement in the lung, typically resulting in increased size
Identifier: MP:0004202
Synonyms: hyperplastic lung; lung hyperplasia
Parent terms: is a enlarged lung
